Organism: Homo sapiens
Source: Harmonizome dataset ENCODE Transcription Factor Binding Site Profiles (part 2 of 2)
Set type: transcription factor binding site profile
Association: gene-transcription factor binding site profile associations by binding of transcription factor near transcription start site of gene in cell line
Measurement: transcription factor DNA-binding by ChIP-seq

Genes, continued:
ZNF443 AFG3L2 ECE1 ADH6 ZNF500 MIR4673 H4C5 CCDC86 SNHG10 GPR15LG ZSCAN2 CCDC15 SPTBN1 SAP30 ALG10B ZC3H10 EIF1AX VAMP5 PLLP FKBP14 PYM1 SUN2 FAM117A GGT3P THNSL1
PMS2P4 TRIR NR0B2 DNMBP-AS1 STX5 NAT9 RGPD5 ZNF91 SMTN ASGR2 CNKSR3 PIN1 CEP44 MIR4317 TOR2A CLEC18A SOX9 CUL7 ZNF419 GSK3A ART4 LASP1 UTP18 BOLA2B SMIM7
NCOA2 GBF1 NCDN VPS26A FXR1 ABRAXAS2 NAA20 LMCD1 NOVA1 MIR3179-3 DRC3 RPS2 TEKT4P2 PKD1 APLP2 ZNF646 CCDC163 OSER1 MIR4492 CEP170B LRRC1 POGLUT2 AHCYL2 DNAJB1 EMB
GET4 H4C2 LRP6 CLDN19 CGNL1 TSPAN31 NECTIN3-AS1 DPF3 MSX1 PFN1P2 EFNA1 ZNF184 PLA2G2E PPP3CA SCYL2 MTRNR2L10 MRGPRX3 MORC3 H3-4 MEF2A PET117 ZNF564 PMEL AS3MT DROSHA
SDCBP2 ARMH1 SNORD35B FKBP15 SOAT2 TMEM183BP FBXL12 FBXW10B RMRP LAPTM4A ARL2BP H1-2 ESR2 BPIFB2 CNDP2 ALYREF CCDC102A PBX2 CBX2 SUSD3 DCAF11 CDC42BPG SNAR-A7 TUBA1C COPZ1
TBCD H3C13 CHEK2 SMN1 GGCT CASZ1 ADRM1 STT3A THAP1 CEP70 SNORD76 ZNF433 MXRA8 MIR3675 ARL17A TMEM250 TMEM126B IFT46 SETDB2 ERLN EBAG9 WBP11 SLC34A3 DCBLD2 USP20
DDX12P SCFD2 CANX SLC25A16 MTRNR2L1 LOC100506585 ITIH3 MC1R MIR3678 ACSS3 NIPA2 PHLPP1 HNRNPA1 SLC20A1 NEU1 PRR12 CISH AXIN1 BCL9L EEF1E1 LOC100652770 PER3 HIP1 PNPLA1 PUF60
SWI5 ARHGAP4 ALDOC LFNG BPNT1 GIN1 MAOB MCM3AP-AS1 BNIP3L UBE2D2 ZNF486 PPIAL4C TMEM190 RUMY2 MON1B PNRC2 GPATCH1 NR1H4 RRAS MTNAP1 NRM RHOF GOLGA5 LAMA5 ANKRD39
IGSF1 H3C3 BCL10 TEDC2 PDAP1 ZNF92 SNORD61 INPP5F ARSB ZNRD2 TXNL4B CYP2R1 DNAJC14 WWC2-AS2 NF2 H1-0 FTSJ3 HPN DANCR SMARCA1 MTVR2 SURF4 RAB6A ZNG1A ZFAND2A
RPS19BP1 PTHLH OBSL1 YBX1 NFATC2IP DNAJC28 IRF2BPL CETN3 AURKA AKAP1 CLPP RMND5A FLII AMZ2 TRUB2 HMBOX1 HOXD1 SLC5A9 HNRNPK SLC22A31 PARP11 PRSS3 DERL2 MIER1 CCNYL1
APOA2 LOC100133091 ZNF207 AFG2A ARB2A PIK3IP1 TBC1D22B MIR3179-1 CDC45 SYNCRIP PDPK1 KNTC1 TLCD1 HEMK1 TTC41P SNRNP48 CUEDC2 MAN2C1 ZNF263 SNAR-A12 RHBDF2 SELENOI DHRS1 WDR53 MAGEB10
C8B ZNF688 RNU11 LARP4 SNORD59A IBA57 BARD1 TBX4 ISCU MAP3K3 PIK3C3 LOC100506804 ZNF845 ISOC2 SRGAP2B LOC100129917 CAMK2N1 CDC42EP4 INTS10 SLC38A5 MAPK8IP3 GEMIN8P4 NFKBIZ STK35 APOM
SNORA41 PPP1R2 SERTAD1 NUP98 CIT PILRB SRF TAF1D APH1A PPP2R5E LRATD2 CTNNBIP1 POLR3A TRADD GTF2E1 C19orf73 ZDHHC5 STRA6 NKIRAS1 CLSPN MIR22HG PKNOX1 NDUFA6 CRY2 TMED2
RPL34 ZNF816 MIR191 DUSP28 LAMTOR5 SLC1A5 DENND4A GRK3 GAL3ST1 YOD1 ATR PABPN1 DDI2 LSM5 IRF2 STARD3NL TTLL5 HEXIM2 BPNT2 ACSL3 DCAF6 ARHGAP1 BZW2 SNRPF GOT1
E2F7 WEE1 ERBB2 EXD1 TSN DCUN1D2 SEMA4G DHX38 MIR548H2 ZNF441 ACSL5 IMPA1 STAT3 DCAKD CYB5D1 ACSS2 VSNL1 CCDC38 THRAP3 ATP5F1B WWOX GSK3B PPP1R35 ZMYM6 GGNBP2
SLC13A2 ABCA11P GCA MAGI2 PIMREG SMG7 RBP4 PET100 MIR375 MIR4519 SMAD3 SACK1D UBL7 UPF2 H4C11 METTL13 PSME2 LNP1 NR2F6 ATRX BRD3OS TNFRSF14 RRM2 H3C15 GADD45B
AIG1 F11 POLR1E MIR4665 PLK2 RRAGA KLRC3 HSPE1-MOB4 HELZ AURKB CIRBP FBXL19-AS1 CLDN4 PPWD1 MPP1 TBC1D17 BCL2L2 UNG PTP4A2 ANKS1A MBL2 AEN NOP9 SNORA67 FAM86C1P
ZNF195 SNORD60 AGMAT TBC1D10B C5 PRPF40A RBM14 PCK1 EFNB1 ZNF792 TBCC PGD GPKOW TPR INSR ZNF276 RPL29 C12orf57 PDLIM2 MRPL4 CCDC47 CHDH TEX2 MGAT4B CFAP299
GUSB ZNF789 MIR4726 SLC39A4 H4C4 ARID4A NOMO2 IGFBP1 PGK1 KIF16B SEMA6C SNORA57 TSPAN3 ATP6AP2 SAC3D1 ZNF442 TKFC CAP1 RP2 ZNF226 AZIN1 ALDH16A1 ZNF267 YJU2 PRMT1
HAPSTR1 GCKR SCNN1D RRN3P2 C16orf95 SLC35D4 SNTB2 DHDDS PIP4K2B MAP3K7 PFKFB1 SHBG INO80B TRIM11 MIR4449 COX20 ARMC5 CRY1 MS4A12 FAM86EP CCDC159 PDX1 SHH RLN1 FXYD1
SLCO4C1 SHC3 SNAR-D PLA2G15 ARFGAP2 CRBN LUC7L3 ZNFX1 ZNF841 FLAD1 PEX11B ZNF160 PPP1R16A AGXT IL6ST TMEM9 MRPL46 PEX11G RTBDN ABHD2 SPRING1 ZNF140 FAM76A SP5 TEAD1
SLC7A10 ZNF436-AS1 KMT2E ZNF138 INO80C UBR7 ST20-MTHFS MIR3180-1 PARS2 ZC3H7A EPS15 ZNF563 BTG1 LSM1 LINC00112 DNAJA2 METTL2B ZSCAN31 GLA STUB1 ZFP91-CNTF C10orf62 SAMM50 RIDA ZMPSTE24
RIMBP3C HK2 ARHGAP24 NDUFAF1 METTL21A ARHGAP11B FOXRED2 MYO1C TRAPPC3 ARSL SARM1 LIG1 MRPS24 SLC38A2 ERCC8 DNM1P41 TOMM20 ZNF487 SLC13A5 TRAFD1 TMEM256 FADS1 RAD51AP2 LARP1 PRAP1
TMEM33 KRTAP5-10 EHHADH ACTR10 SLC25A20 ZMYM3 EIF2AK3 KBTBD3 CDK4 PPIB FGD6 GALM TEDC1 ZNF562 EPHX2 PMS2P1 HIF1AN NUP88 HSPD1 AFM CEP85 SMPD3 UBQLN4 CENPH TTLL13
KPNA7 SNHG32 APOA1 H2AC15 NBPF10 FBXO9 GLRX5 BNIP1 FDXR BKGD MCL1 SALL1 FAM86DP LOC606724 OSCP1 DOT1L ZDHHC9 GSTA2 HNRNPDL ARL6IP6 NAA80 CHD8 FAM20B MBD4 CYREN
AP4M1 HGH1 ZNF326 CHST13 RTRAF CORO7 FAM3A TMEM143 LOC613038 LINC00242 NES ZNF512B FRG1 KLHL7 C1orf159 TRUB1 FOXN2 TULP2 NR1I3 MIR3655 SKIL TMEM131 CCDC144BP ACYP1 BAZ1B
MYO18A RAD51 STARD4 PCID2 LAMTOR4 MORN4 RAB4B SLC25A28 TOM1 APOF PPOX POR MAGT1 GCFC2 H1-4 RBM48 FBXO40 PIH1D1 C11orf91 PLEKHA8 MEPCE SUZ12 PDXDC2P-NPIPB14P SUCLG2 TET1
DVL3 ABCC6P2 SNHG4 EZH2 TSPO2 NR1H2 YAP1 MRPL44 SKAP2 ACOX2 LENG1 KIAA0319L TYW1B ACOT7 ENPP7 MPND NFE2L1 NPHP3-ACAD11 AAMP MIR3190 RABGEF1 CD302 ZNF436 CCNH RASSF4
SQSTM1 C1orf174 PTMA CELSR3 MIR3150B UNC93A INTS6 SNAR-A10 RIMOC1 EEF1AKMT3 RRN3P3 GLTPD2 LEFTY1 RAB40C DYNLT4 LOC100630923 BATF2 TRIM45 SCARNA27 SNORD77 ORMDL3 KIF18B LOC389247 SFXN2 PMM1
PTEN PIM2 COL18A1-AS1 XBP1 DGUOK COQ8A MZT2A GCHFR LAMB2 IDNK STEAP2 INKA2 NCOA7 SLC16A3 ARFGEF2 ST20 HPCAL1 PPM1K ZBTB20 TCTN2 ZMYND11 UGT2B11 YTHDF2 ZNF493 LRRC3
ARHGEF16 VCP OVOL1 RCCD1 SNORD28 ZNF764 ATP6V0D1 ATP5MC1 SESN3 ZBTB11 ACO1 TIMM23 PSMA3-AS1 HSPE1 CUL4A EIF4A3 ZFP36L2 FUOM BDH1 CCDC25 LOC143666 EBI3 NAA50 JMJD6 GOLGA6L9
IVD FBXO31 LMBRD2 AZGP1 FNDC4 TBC1D3H MYO9B DCTN4 ABLIM2 AAGAB NUDT16L1 ZNF703 SBDSP1 RIT1 INF2 HMG20A FUT8 DHPS WBP4 ASB9P1 ARHGEF17 ZNF597 DTX2 ARF1 RAB17
RFESD SNRPD3 TEN1-CDK3 TUBG1 ZNF827 LOC200772 PRKCZ R3HCC1L RALGAPA2 PMS2 FBXL15 H4C16 C4BPA EFNB2 G3BP1 SLC28A3 THOC3 LRSAM1 LSS PANK1 NDUFS7 CCDC82 SEMA4C DDX11 PNCK
RASA4CP ITPKA EIF1 CDK16 APOA5 GTF2F2 CFAP43 NEIL2 MAEA WDR6 KRTAP5-2 POP7 SYNGR2 SYTL1 DCXR ZC3H6 NECTIN3 EEF1A1 TP53 UTP3 RNF43 RALGPS1 SNRNP70 FGG CCZ1B
AKAP8L CDS2 DICER1-AS1 GHITM TXNDC12 MIGA2 FOXJ1 CKS2 TENT5B KLHL27 PRDM10-DT PPIAL4D PITPNA MAP3K12 WDR81 SNORD74 MIR1250 RABEP2 EGLN1 DRC7 SH3PXD2A PPP1R37 PEX10 TIMMDC1 H2BC17
KCTD9 LOC148413 NABP1 ZNF143 RPH3AL ADIPOR2 SHARPIN ZBTB40 SLC6A6 MED24 TBC1D3C PHF10 TNFRSF12A CHCHD10 ORC3 ZNF628 HINT2 SRM DTD1 TFB1M MZT1 PICALM SERPINB9 NUS1 MSRB1
HSPBP1 IBTK ARL6IP1 SLC30A10 POLDIP3 TTC21B SRSF8 ATG16L2 TMX2-CTNND1 C8orf44-SGK3 PROSER3 ACOT2 EXOSC9 TBC1D3 FAM43B LINC00479 BTD TINAGL1 SLC38A12 BAHD1 PLGLA TCP1 TEPSIN HGS MOGAT1
NSDHL GPT CASC3 FAM138D RSPRY1 C11orf68 AKR1B1 CD40 DDTL LUZP1 PSRC1 APOC1P1 HSD11B1L NMRAL2P NPC1 RNF26 TACC3 GOLGA3 NEU4 CYP4F11 ZNG1F C9orf78 USP36 COPS4 JKAMP
C12orf60 RAB4B-EGLN2 FAM185A SLC43A2 TRAF4 HAAO TPRN PHPT1 GPC2 TMEM38A ODAM CDH15 RANBP9 SYNRG LOC440910 SNORD49A SSUH2 COX8A PHF23 LOC645513 MAP2K4 YARS1 CROCCP3 RBM4 DRAP1
DHRS4L2 OGFOD3 RPL22 ERC2 FAM86C2P EFHC1 AGT LGMN ABT1 CHCHD2 GMCL1 BBS12 FDFT1 MAGED4B CTSA ALDH8A1 SOAT1 ZNHIT3 GK CKMT1B DEPDC5 MLLT6 COBLL1 RAB28 LOC285074
PSMA2 ACE2 USP49 G3BP2 ERV3-1 HNRNPA0 TBL1X OSTC ZFAS1 MAN1A1 CCT7 HACL1 HNRNPA3 CCDC18 TOMM70 EEFSEC ETFDH MVK STRIP2 NEURL2 POC1A XAB2 TUT7 ELOVL3 TMEM217
DICER1 FCHSD2 MCRIP1 ENOPH1 MRPL11 MIR130A AMT MAPK13 KIAA1586 SDHAP2 VMAC COQ8B SEPTIN7P2 RMI2 XPO6 DAZAP1 PRDX3 PSMB10 LMNB2 LDHA DIP2C-AS1 RBBP5 ALDH6A1 HAVCR1 ERAP1
UBE2Q2P2 KMT5A PFKFB4 PSMB1 SCML1 SNORD104 PODNL1 SRP14 PPM1D ID3 HSPA2 DALRD3 FABP1 ORC2 CALML4 HGFAC ESCO2 SIRAL2 CABIN1 CYB5R5 METTL17 E2F6 DNAAF3 AKR1C4 APOBEC3F
SCAF11 INTS4 ANKRD20A2P OTUB2 BORCS6 TCF3 ASPSCR1 ODF2 NUDT16 STARD5 AZIN2 KANSL2 AHSA2P MIR636 MIEF2 DLG2 FLYWCH2 LIN7A ASMTL-AS1 LNPEP SFXN5 USP35 MICOS13 FAM86B2 SEC61B
SLX1B CABLES1 BLZF1 TBP TRMT1L ANAPC5 ITIH2 F2 SYNGAP1 CPPED1 LCA5 BIN3 ARNT EIF4EBP3 GPX1 POP5 POLRMT TCAF1 MIR4313 ITPKC IFRD1 DPP9 LYSMD4 YIF1B NDRG1
GNA11 AP2A1 CPN2 TSPYL4 FNDC11 RAF1 PLCL1 SLC35C1 CPOX MPRIP SPDYE2B DIDO1 FCGR2A TRIB3 PLBD2 NPM3 GNG5 DOC2GP FRMD5 RMDN3 RBM4B C1GALT1C1 MIR3656 EFCAB14 METTL26
FZD9 CITED4 PRDM9 PMS1 DDX11L10 PCNA-AS1 LARGE1 H2AC20 TUBB4B PLIN5 SLC33A1 SPRED2 NAA60 GINS2 ARHGAP18 EDNRB THOC5 SUOX LY75-CD302 HDIP1 CHST15 CAMSAP3 LOC644172 STAR NPHP4
TFR2 GTF2H2B FBXO2 MED26 RNF31 MRPS17 DOHH CREM IFT140 DBF4 CYP2D6 TRIP10 IL4R RPSA KBTBD13 RNASET2 SNX17 VNN3P EPB41 ALG1L1P ECSIT GPHRA ARRB2 PSMD10 ATXN3
WASF2 INHBE RRAGB TOR4A NEMP1 GPR157 ANKHD1-EIF4EBP3 H2BP1 TOM1L2 MIR1973 ENTPD8 RSPH14 ALG3 BIRC7 MTAP CAT MAF RSBN1L ZNF747 ARL4A C19orf25 GOLGA6C ST3GAL6 SNAPC2 ETV4
SREBF2 E2F1 FAM86FP ZNF709 GPC3 DDX5 MRPL38 TCF25 FZD5 C2orf78 PPP2R5A TSKU HERPUD1 UBE2T GSTT1 ZNF766 CROT TAF9 ANKMY2 AHCY TEAD2 TTC39B SAMD14 ERCC1 PTRH1
SRCAP YWHAB CASTOR3P TSSC4 ATF7IP2 MEGF9 PHB2 WASH5P TRIM14 COPS7A CLEC18B ANKRD49 OLMALINC CCNG2 PCCA EFL1 H2BC8 BCL2L2-PABPN1 BCL6 G6PC3 HDAC4 OGFOD2 TUBA4A MORC2 CCL20
ZNF787 NUCLEOLIN FLJ42351 ABCC11 PTBP1 MSL2 DLG1 ASB7 NDUFA7 ZNF322 NAP1L4 SSR4 SNORD48 GTF2B H2AC4 SWT1 RPGR ZNF12 CUL9 MIR30C1 RBMS1 GRN LURAP1L MIR3188 IQUB
LOC642361 HOMEZ WAPL MAN2A1 PPM1B BCKDHB TMIGD1 SRARP SH2B3 PPP1R13L KCNE3 CYP4F12 SLX4 EMC9 C3orf18 OIT3 EIF1AY DCAF17 MOB1A MIR3622B MAP3K14 IL17F TMEM52 RPL37 TOB1
PRR20A GTF2IP1 WASH3P BICRA FAM222A CRYGC LOC728554 ONECUT2 PPIAL4A ADK GLS2 NKAP LINC00862 GDPD5 IER2 KCNJ11 PGPEP1 CD2BP2 METTL23 HPS3 KLF13 SACM1L SWSAP1 TMEM160 CNOT3
PRPF8 ALB PHRF1 AFMID MLX STAT6 LOC400548 STC2 CFAP410 ECE2 WIPI1 NOP16 ATP5MK LRTM3 TMEM170A FAM27C CASP8 EPHA2 TMX2 KANK3 SERPINA6 FANCA PITX3 TANGO2 SNORD12B
STAG3L1 HJV MID1IP1 PHF6 UBA6 ZER1 GTF2A1 PYGL B9D2 BYSL UQCC4 STIP1 FEM1A CRTC2 SLC30A7 ANKS3 H4C8 COG2 KDM4B PTTG1 CALR GSTP1 TTC23 EAPP KEAP1
ARSF ELF1 CLIC4 DIAPH3 CP UROD PIK3R3 SLC6A12 DLGAP5 USP42 NUDCD1 SACK1G NDUFB3 MYADM CNOT12 MIR4429 RIN1 ATAD3A FBXO27 POLD1 HERC2 ERCC2 SNAR-B2 IRF1 FOXK2
EXOC3L4 DIP2A TJP2 WASF3 C9orf163 UBP1 GALC RLN2 POM121C MIR4530 MIR4761 DEPTOR ENTPD2 TINAG MIR146B HEPACAM LOC728392 ZFP36L1 MIR3191 RACGAP1 IRX3 RAB1A FARS2 MMUT CDK11A
ZNF124 WHAMMP2 ADH4 WWP1 CD46 ATXN2L RAPGEF1 TRAPPC6A BTBD19 H2AC13 NAMPT AFF1 CNPY3 GAPDH PRR14 IRF2BP2 APOE FGFR4 OGFOD1 TFF3 MPZL1 MINDY1 H2AC7 LOC100288778 GPATCH2L
KDELR2 LTBP3 E2F8 FBXW5 PMVK KLHL21 ATP5MGL RASSF7 ZNF695 PRKACA NR2C2AP GNAZ POGZ QPCTL HTT MSANTD4 ECH1 LSM4 TBC1D5 TOP2B GUSBP15 GSTA7P APOC1 BLVRB BUB1
SYNE4 EXPH5 MRPL45P2 PHF8 IGFALS IFT122 HNF1B ETFB BLOC1S5-TXNDC5 RIC8A MRPL23-AS1 CPD CUTA ADPGK CENPN PHB1 SNORA84 DDIT3 TWF2 DDX20 TLE6 ABHD4 CACFD1 ZNF101 ISCA2
ZNF596 WBP1L DDX49 ARRDC5 ABCC2 MIR425 APEH BCRP3 ZNF408 STIL FOXRED1 SELENOO SIK3 FOSL1 SPDYE6 ZMIZ2 HYCC2 DNAJC22 LIN37 ELOA3BP ZNF775 LIME1 TTK ABHD11 ANKRD54
ZNF682 TIMM9 TUBGCP3 CHPF RPS15A HNRNPUL2 ARRDC4 VKORC1 VAV2 STRADA SRFBP1 SLC19A2 HIPK1 DDX54 STAG3L2 LOC145837 C2orf76 MED19 ZNF446 HIGD2A APOB LANCL1 CLEC16A SYNGR4 MARCHF3
CDK2AP2 IKBKG ATP5F1E SNAI1 SGMS1 FRYL OSBPL3 S100P B4GALT3 MCM5 CABLES2 CRELD2 CCNB2 ALAD SSC4D MEP1A SLC25A5 STARD9 M6PR NUMB RNF44 SLC22A10 H2AC19 CCDC68 ZNF862
DMAC2 CTNS PVALEF MAU2 ICE1 SLC35E2A COTL1 GOLT1A NEK8 MYH9 SULT1A1 PAICS ZIM2 RPL18 SLC7A6 CLN3 MTARC1 CCZ1 H3C4 STRN PELO CCDC12 KRTAP10-4 TMT1B ACER2
RABEPK SNORD50B ZRANB3 FTH1 SOD2 ZCCHC24 RCL1 CETN4P DNM1P46 PLG FBXL20 H2AC12 ZNF784 ZBTB14 NSF PGBD2 WDR59 RNF7 CREB3L3 PEX13 THOC2 ANKRD17 GGT5 NSMF ZNF304
COQ6 LOC286359 A1BG-AS1 SNAR-A2 GLT8D1 KDSR ALG12 SLC25A13 C8G RAMP1 ELP3 LAS1L CDV3 SHKBP1 CFAP126 SUN1 MIR4437 TRIM15 CNOT7 CKMT1A CPB2 PIGY MAP3K9 KYNU ARHGAP21
ZNF805 IGSF8 COX14 RPS16 STKLD1 SOS1 PDZD7 SMPD4 PNN ZNF277 ZNF668 FGF19 DDX42 LRRC42 COQ10B MOSPD3 SERPINB1 HELQ CITED1 QARS FOSL2 FAM138B SLC4A2 LMF2 CCDC61
CDIPT DHTKD1 PSME3IP1 MIR3179-2 BAG4 GMNN FAM169A CCL16 PSG2 SERF2-C15ORF63 DGCR8 SDE2 ICE2 PI4KAP2 ARHGEF28 NR2C2 LACTB SCAF8 FER CENPI ATP5PF ZCWPW1 TOX4 SKIC8 MEA1
ZBTB26 CPAP ATRAID TP53I3 GPR108 SRP9 PQBP1 BCL7B KCTD21 MCOLN1 BBX TNKS ALKBH3 NCAPG2 SASH1 SNHG5 A1CF HNRNPA1P10 PRR20B WASH7P FAH SCN11A HSPA9 DUSP1 MIR320C1
ROCK1P1 ZNF774 CENPK CDK18 RPP14 CUEDC1 FRS3 C1RL-AS1 ABL1 SULT2A1 CLPTM1 PDK2 CCNL2 MIR638 AARS1 TAF6L GHRL TARS1 MIR769 DDB1 HMGCR CIAO2B CDC37L1 TTC28 SERPINA11
DDOST PTGES2 PEBP1 RASSF10 CISD1 SC5D SNORD27 IST1 SLC22A4 APLF ZNF445 WNK4 BAD MIR3148 EXTL2 NUTF2 PRR15L CA9 SNAR-A8 ASB9 HDGFL2 SYVN1 ALG2 POLR3K TMEM126A
SUN5 SFR1 GGTLC2 RPS19 APEX2 RDH14 PDE8A SLC26A1 CSE1L PSG8 BPGM METTL25B TMEM97 RPL3 ZC3H18 ZNF670 SNAR-A4 CDCA5 GNG4 YIF1A TMBIM1 PTDSS2 MICALL2 CDKL5 ASCC1
MBTD1 DKK1 PERP KIF1C ABCC6P1 DUSP16 RPP40 PSMB3 FAM161A C19orf48P B3GALT1 LOC654342 PLEKHA8P1 REXO1L1P IMP3 AP3M1 LOC100129518 RPLP0 CSTF3 HSD11B2 IPMK NUB1 EEIG1 PARG ADCY10
TMEM50A UGP2 AP4E1 RPL27 USP14 TFE3 METTL1 FAAP24 PDPR EVA1A SCYL1 SLC39A3 HAT1 TRIM35 LYST PDE6C EPM2A PLXNB1 PI4KA RBMXL1 ASPA FAM53C CDC50A TSEN34 RUMY1
KIAA1143 HNF1A URGCP-MRPS24 DUSP9 ASPH C2CD3 EIF3H GGH DHCR24 TMA7 RAB11B ADNP2 CPEB4 RELL1 SAXO6 NME1 TLE1 CPN1 ZNF653 RNASEH1 MNMIP1 SNORD101 NBR2 MAP2K1 POLD4
NOMO1 ATAD2 FARSB CDC23 HNRNPUL1 ZNF367 FBH1 FKBP2 MIR4485 ARHGAP11A MIR101-2 TTI2 ADGRF3 SETD1A VPS35 ZNF669 SUGP1 INTS3 FAM27B ZNF451 NHP2 ZWINT FLVCR1 PHLDB3 PCLAF
PPP2R5C SLC25A39 H4C12 ILF2 CEBPA DPEP2 NPC2 ZNF524 TPRA1 ZNF626 EIF6 STRA13 SNORD55 H3C2 LCMT1 RAVER1 ENO1-AS1 BAG5 H2BC13 DHCR7 PIGU SNAP29 GBP2 HGD ETV2
HADHB LOC100131496 PCMT1 DDX6 LOC100190940 KMT5C GSTA4 NDUFA11 PRXL2A PLEKHG6 BHLHE40 SORD MTUS1 MCM3 PGRMC2 MIR3176 ANP32A BICD2 SLC7A9 TMEM53 ARHGAP19 CTDSPL2 MST1L RTKN OVCA2
JADE2 SNORD49B ORC6 ANKHD1 SLC25A5-AS1 SPATA2 GUCD1 NPTXR LOC339874 SPRYD3 PACSIN3 LINS1 BBIP1 TMEM51-AS1 LEAP2 DPH2 ERO1B MIR4754 CYTH2 RPS11 UTP14C LRIG3 ASB16-AS1 C1D KLF7
BPHL PIP4P1 FMR1-AS1 ZNF286A SLC22A15 EDEM1 STAG3L4 LOC728323 IL17RB CS PUM3 BFAR UNC5CL CHRD DCBLD1 ANAPC16 RGPD8 ZNF223 PHF20 METTL9 NAALAD2 SETD3 AKR1C1 ZNF211 COX19
SOX12 LNX2 ACTG1 NUDT21 KPNB1 GUSBP3 SLC30A1 MTRNR2L6 HDAC1 FOXO3 ZNF550 ABCB6 CADM1 MON1A ATG12 IPO4 RUMY4 UBALD1 GUSBP4 TRIM24 SNX7 DKKL1 TK1 NMT1 MLXIPL
EIF5 TSACC DNAJC9 NR3C2 NAIF1 MANSC1 PANK2 C2CD2L RGN ZFAND2B POLR2J LAP3 CCNK FMNL2 ROBO4 PLPBP SRSF3 DENR TSLIG3C SERPINI1 APBB2 MAF1 LMAN2 XYLB SRSF6
CHCHD6 KNG1 MIR3189 NR2F1 DCAF4 ZSCAN32 FKBP8 SHC1 RTN4 LEO1 ZNF701 VPS37A MIR181B2 NFKBIB CBX5 CREBL2 ZNF43 NAGPA PARP3 GPR180 CBLB TRIB1 LOC100289561 RPL13AP5 SLC51A
SLC2A4 CALCOCO2 PKP4 DNAJB3P RAB34 PRR20E AFG2B ATP9B GSR MIR4651 PAAF1 INPP5A DAGLB CLUL1 ODAD3 PHACTR4 SPAG5 USP16 LOC441242 TULP3 SIN3A LIMS1 TCFL5 C18orf63 TMEM50B
ZNF57 SNORA6 ZNF256 APOLD1 SEPTIN7P9 ZNF816-ZNF321P ENTPD7 HMBS EIF2B2 BAZ2A H2BC15 CLPX LINC02870 GINS4 OR4F29 CDK5RAP3 ANKRD11 KIAA0930 HDAC6 URB1 MED20 VCPKMT USP32 ACLY SP1
AHNAK RCOR1 ADCK5 RSRC2 ZNF808 ZBED5 PHKA2 GJB1 CCDC85C CLCN2 MAGED4 MTF2 SQLE MED4 KNL1 TRIQK RIMBP3 ZHX1-C8orf76 MGAT1 C19orf44 KRTAP5-11 EIF4A1 PINK1 NSA2 KPNA3
TDRKH CASP8AP2 CCNG1 EDA SLC3A2 SGCE MSTO2P TMEM139 MOGAT3 VAMP8 LOC646938 ERGIC1 BBS1 FAM20C TMEM45A RPLP2 MIR4479 LOC148709 SAMD4B SMG1 XPO1 PARP4 PPP1R27 TMEM134 USB1
MRPS18C KMT2D VDAC2 POLR2J3 HACD3 POTEF WRNIP1 CSNK2A1 TTF2 KIAA0586 DCAF7 LIN7B HNF4A TMEM123 USP8 PAK4 RPL15 CHMP1B LIN28B CETN2 NR1H3 EIF3CL ZNF791 ATP7B MAMSTR
PRPF40B ID1 TCAF2 SLC7A5P2 URB2 H4C14 TUG1 MVD DOP1B STK40 FBXL19 SCARNA13 BRD8 CD27 CDR2L RAB3A KAT8 PTK2B SLC20A2 SETD5 MCM7 ABCF3 WDR89 TSLIG1 TMEM72-AS1
CLTC SEMA3B TCOF1 NINJ1 KDM4D RPL18A AUP1 TMEM98 ORM2 HADHA GPR119 POP1 CYP4F2 C17orf100 ZDHHC13 TIMM13 GNA12 LETM1 NUDT18 STAT1 NRDC HNRNPUL2-BSCL2 LOC613037 MIR17HG MRPL51
MSMO1 LIN54 LOC400927 REXO1L2P SLC2A4RG TMEM91 LOC100507557 TWSG1 GABPA SLC25A47 STX6 MIR320A PSMD8 IMMP2L RCN2 HSD17B2 WHAMM TLE4 RAB2B AFP H2BC14 UGDH NR1D1 C4BPB UPF3B
SYN3 DRC10 ORC1 PCNX3 NEAT1 SLC39A5 PLCXD1 LDLR FAM117B LOC154761 KCTD5 RNF128 CDKN2AIP FANCE SLC25A3 MPHOSPH8 NQO2 MED7 H2AC16 SLC17A9 CASP3 MAB21L3 ASF1A FBXL9P LOC100422737
PEG3 GALK1 UBE2B LAMTOR1 RITA1 SNORD75 MTR DBNDD1 DERL1 ATP6AP1 GGA1 DNAI4 MEAK7 DUSP6 CXorf58 NCAPD2 MMP15 PIM3 EEPD1 DAGLA TRAPPC12 SPSB3 PLD1 TPI1P2 CDC25C
PIGN MIR4442 DBP ATP6V0C LRRC56 LMNTD2 ADGRG3 MEIOB SEH1L POFUT3 CDKN1B MIR4756 TP53TG1 TAF5L SUV39H1 ZNF599 SULT1A2 GET3 ZC2HC1A GUSBP1 H2BC12 TRIM44 TRMT2A DIABLO ACO2
UBE2S TFG OTX1 ST20-AS1 CTSB CRLS1 RPS6KA5 KPNA4 SPRY1 ZFP91 MTRNR2L8 ISX FSTL3 N4BP2L1 COA8 LOC100093631 HIF1A ZBED4 CEBPB AGFG2 TOB2 DTX4 LSR MTERF3 OGDH
NEIL3 KPNA2 TMTC4 ARHGAP27 XPR1 GAST MAT1A PLAUR SNORD46 CDK5R2 HES1 RRAGC SDHAF1 SNAR-A11 TMEM256-PLSCR3 HYAL3 TARDBP CENPT TARS2 P2RX6P PRELID2 AGPAT3 ALDH1B1 HCG11 ZNF69
MIR26B SULT1A3 BMF TYSND1 ZKSCAN1 ZNF574 SPAG5-AS1 RFC2 MIR3616 PFKFB2 CORO1B ARG1 RPUSD1 CYB5A ABCA7 WASF1 CCT3 NDUFAF8 CFLAR EPB41L5 PLOD2 TMT1A RPS17 PARP2 ZNF444
SERPINC1 PPIP5K1 MPHOSPH10 CHAF1B DUSP7 REEP6 MRTFA MAGI2-AS3 PEG10 ACADM DNAAF8 EPOP ATG13 H2AC17 DNPEP DDX39A CKAP2L GGCX HNRNPU PFN1 AGPAT1 SNAR-C4 MORF4L2 INO80B-WBP1 TENT4A
RNASE2 SFPQ KANSL3 PA2G4P4 RRP9 TUFT1 TMPO EP400P1 POLR1A LRTOMT ATF4 ERICH1 BUB1B NXT2 SLC71A2 MEF2B ELP4 RAD17 TOP1MT NDUFA2 VPS37D HMMR HNRNPAB SLC22A9 FAM111B
PCIF1 ZNF473 GTF2H2C_2 FOS ACSM2A PLAGL2 TMEM45B ZNF250 TMEM87B TRAPPC4 SHCBP1 STAP2 SNORD50A BLTP2 PHYHD1 ZNF112 RPS8 CST3 LOC100288069 EMC2 SARS2 MTMR4 MST1 API5 MYSM1
C7orf57 APOH GPATCH8 HOOK1 ZNF579 MIR554 SULT1A4 SETX IQSEC3 UVRAG GPC6 RBMX CKAP2 ITGAE UGT2B28 TADA1 TIPE1 CYP26A1 SLC9A5 CUL3 HULC RAB5IF OSBP SLC25A40 OAZ1
FBXO8 NUDT19 VBP1 PEX19 H2BC7 EIF4B SERPINE1 PPARGC1A JUP HUS1 SMAD6 PSG9 ACTN4 ZBTB37 ELL2 PRKRA IK KDM3A ZNF696 DNAJB5 AMOTL2 ZFYVE21 TCERG1 TBL3 PGAP3
NUDC CHAF1A GAB1 MIR639 MIR629 SPCS1 IDH1 BUB3 MATCAP1 SPATA2L ZMYND8 SEC22B BRPF3 LOC100506713 EIF2A SERPINA7 DHX37 ZNF280C ANAPC11 TMEM60 HOGA1 PCGF2 SCAP COPS3 IFFO1
SLC12A4 TMEM184C PPM1G ZBTB35 MIDN CKAP5 F13B ORM1 IFT52 CDKN1A TRIM37 DNAJA3 TPRG1L RNF121 IFT22 ZNF331 TMUB2 MAL2 DHRS2 RAP2B CTH WASL ZNF554 PLGRKT LBX2
LOC100190986 AKR1B10 NUDT8 CDR2 TESK1 FBXO45 OR4F3 NUSAP1 ELP5 MTRR MGAT2 NIPAL2 RGL2 G2E3 BRMS1L USP34 FHIP1B KDM5B ERF

Gene set: SP1_HepG2_hg19_1
